GO term: gamma-tubulin complex localization
Species: Candida albicans SC5314
Database: Gene Ontology annotations
Description: Any process in which a gamma-tubulin complex is transported to, or maintained in, a specific location.
Identifier: GO:0033566
Synonyms: establishment and maintenance of gamma-tubulin complex localization; gamma-tubulin complex localisation
Parent terms: is a protein-containing complex localization
Aspect: biological process
Evidence codes: IEA electronic annotation

Genes annotated directly (1):
- MZT1: acts upstream of or within, IEA
